Organism: Homo sapiens
Source: ChEA3 tissue library, adipose
Content: genes co-expressed with the factor in samples of this tissue

Co-expressed genes (300):
HHLA1, HAMP, ZNF556, ABHD12B, C4orf36, CYSLTR1, ZNF620, CFAP54, HHLA2, SFTPB, CCDC150, SCGB3A2, RP11-624J6.2, TMEM182, OPHN1, LRRK1, GABRP, ADAM3A, FSIP2, NADSYN1, RP5-1000K24.2, SULT1B1, MAS1, CALB1, RP11-231P20.2,
SH2D3A, ASTN2, UTS2B, CA5A, ORC4, CRX, RNFT2, PACRGL, ATXN3, PCDH11Y, AL354828.1, MAB21L3, SPC25, FUT3, MTCO1P1, ATP9B, HRG, HERC2P8, POU2AF1, HERC2P5, ACBD7, SLC35E3, MROH7, NOS1, SGSM1,
KPNA5, REXO1L1P, ADAMTSL3, DAND5, OLA1P3, CFAP92, RP11-566K19.12, MAST1, OR7E94P, GSG1, C13orf42, TMEM212, ZKSCAN3, TBC1D8B, PTGES3L, ZNF554, OR4A14P, XKR9, ITIH6, LRTOMT, AL023806.1, BCL2L15, SULT2A1, PCSK5, DCDC1,
IYD, PARP15, IDO2, CFAP74, CEACAM22P, FRK, MIPOL1, RASEF, PCDH11X, CFAP97D1, AC110926.4, ZNF716, RHBG, TMEM45A, HELB, ELOCP33, SLC13A5, CDHR4, HMGB1P39, SLCO1A2, RP11-240B13.2, CASP14, SLC19A4P, AGBL1, RIMS2,
TERB1, SLC9A4, L2HGDH, P2RX5-TAX1BP3, RP11-153M7.3, PRR23B, AL356289.1, SLC26A8, SRRM1P3, OR7D2, VSIG1, TCF23, MORC4, FTO, C12orf76, CCDC125, MYT1L, ADGRF1, MOBP, FAM228B, AC111200.2, MTND5P35, HAP1, BLOC1S6, FAM241A,
KCNA7, RPS6P20, MUC17, SLC27A5, CHST9, RP11-153I24.5, NCMAP, ZNF793, LRRC57, ZNF519, RP1L1, CHRNB4, UNC80, MCF2L2, FAR2P1, STRC, PGM5P2, ZNF665, CYP8B1, GABRB2, CTC-539A10.7, BCL2L14, NEDD4, ANKRD36BP2, LPAL2,
C2CD3, MTND5P32, GOLGA6L7, PLEKHS1, IZUMO2, STMND1, KIAA1328, RP11-526A4.1, PRR19, GNRHR2, CYP2B6, SPIRE2, ADGRG4, UGT3A1, HTR1D, RPAP2, AGBL4, PRR27, RP11-331G2.6, HYKK, VWA3B, ST8SIA5, MORN3, AL354828.2, CATSPERG,
C2orf81, PCDHA9, STK33, AC009299.4, MTND5P19, GPR82, RP11-169L17.3, SLC5A5, SLC44A3-AS1, CTB-134H23.3, PTCHD1, MTCYBP13, MTND5P1, HYPK, IGHVII-30-43, ZNF774, KIF6, UPB1, DAO, NR1I3, MDS2, LINC02898, CACNG8, GOLGA6L1, PDE4C,
NIBAN3, SLC6A20, GNG4, ZC3H11D, KLHL33, CCDC27, TNFRSF9, AC012513.4, NOS2P3, TMEM116, CLNK, WFDC1, ADAM29, ZNF713, PROM2, FAM227A, AP005901.1, CTD-2521M24.4, CYP2B7P, GPX5, GFI1B, E2F3P2, AC092933.4, NPAP1P6, CDC20B,
GABRB3, LRRD1, CYB5R5, WDR87, WDPCP, ODF2L, MS4A18, TMEM52B, TSPAN10, RPL39L, DUOX2, SLC28A2, RP11-208P4.1, MED15P9, COX6B2, RP11-432M8.5, NSRP1, LMX1B, HNRNPA1P40, RP11-382D8.5, MPIG6B, TMPRSS11BNL, MTND5P13, HTN3, MUC7,
CYP3A5, DBF4B, FAM47E, TDRD12, TLCD3B, LDHBP1, ORC6, TRIM73, NPAP1P4, PEX26, FAM169BP, GYG2P1, DMP1, ZC3H12D, KCNJ6, CCER1, MTND4P30, DPYSL5, MTND5P12, SPATA31D1, SLC2A11, ERVW-2, MAP3K15, DSG3, SCN2B,
SPATA31A7, RSPH10B2, COPS7B, KIR3DX1, NPAP1, KCTD19, TBC1D32, MUC3A, SACK1F, GABPB2, RP11-1217F2.9, ZFP42, ELMOD1, GPR12, LIN28A, STAC2, HYDIN, RP11-455G16.1, PABIR3, CTD-2311M21.2, KLF2P4, ZNF365, RPS6KA5, PSG2, KCNK10

Transcription factor: POU5F1 (POU class 5 homeobox 1)
